Organism: Homo sapiens
Source: Gene Ontology annotations
Aspect: molecular function
Evidence codes: IBA biological aspect of ancestor; IDA direct assay; IEA electronic annotation; IPI physical interaction; TAS traceable author statement

Genes annotated directly (7):
- CXCR4 (C-X-C motif chemokine receptor 4): enables, IDA PMID:12421915
- MYH8: enables, TAS (occurs in perinatal stage; occurs in cell of skeletal muscle) PMID:2373371
- MYLK2: enables, IBA
- MYO19 (myosin XIX): enables, IEA
- MYOC (myocilin): enables, IPI with MYL2 PMID:11773029
- SPATA6 (spermatogenesis associated 6): enables, IEA; IBA
- SPATA6L (spermatogenesis associated 6 like): enables, IEA

Further genes annotated to more specific terms (1):
IQGAP3

GO term: myosin light chain binding
Binding to a light chain of a myosin complex.
Identifier: GO:0032027
Parent terms: is a myosin binding
Child terms with annotated genes: myosin VI light chain binding (1)
